Phenotype: premature sphenooccipital synchondrosis closure
Species: Mus musculus
Database: Mouse Genome Informatics, Mammalian Phenotype annotations of single-gene genotypes
Description: early closure or ossification of the sphenooccipital synchondrosis relative to age- and sex-matched controls; premature fusion has been associated with midface hypoplasia in animal models and patients with specific forms of syndromic craniosynostosis
Identifier: MP:0030446
Synonyms: precocious sphenooccipital synchondrosis closure; premature fusion of sphenooccipital synchondrosis; premature ossification of sphenooccipital synchondrosis; premature SOS closure; premature spheno-occipital synchondrosis closure
Parent terms: is a premature cranial synchondrosis closure; is a abnormal sphenooccipital synchondrosis

Genes whose perturbation gives this phenotype (1):
- Fgfr3 (fibroblast growth factor receptor 3): Fgfr3<tm3.1Llm>/Fgfr3<+> PMID:37345656
